Organism: Rattus norvegicus
Source: miEAA, GO Annotations indirect mature

microRNAs (1):
rno-miR-29a-3p

microRNA set: BAK complex (GO:0097145)
